Disease: psoriatic arthritis
Species: Mus musculus
Database: Rat Genome Database disease ontology annotations
Description: An arthritis that is characterized by joint inflammation that usually occurs in combination with psoriasis.
Identifier: DOID:9008
Synonyms: arthritic psoriasis; arthritis psoriatica; arthropathic psoriasis; Psoriasis Arthropathica; psoriatic arthropathy
Parent terms: is a autoimmune disease of skin and connective tissue; is a spondyloarthropathy; is a primary immunodeficiency disease; is a arthritis; is a psoriasis
Evidence codes: IMP mutant phenotype; ISO sequence orthology

Genes annotated directly (27):
- Traf3ip2 (TRAF3 interacting protein 2): ISO from CTD PMID:20953186
- Ccl4 (C-C motif chemokine ligand 4): ISO PMID:16936328
- Cxcl15 (C-X-C motif chemokine ligand 15): ISO from CTD PMID:19732956
- Lta (lymphotoxin A): ISO from CTD PMID:12746914 | susceptibility, ISO from OMIM | treatment, ISO PMID:22480318
- Cyp1a1 (cytochrome P450, family 1, subfamily a, polypeptide 1): susceptibility, ISO PMID:15124938
- Il17a (interleukin 17A): severity, IMP PMID:24567524 | treatment, ISO PMID:23361084
- Nod2 (nucleotide-binding oligomerization domain containing 2): ISO from ClinVar PMID:11385576
- Tnf (tumor necrosis factor): ISO from CTD PMID:12746914; ISO from ClinVar PMID:12759288 | susceptibility, ISO PMID:9326391
- Ccr2 (C-C motif chemokine receptor 2): susceptibility, ISO PMID:20153665
- Stat3 (signal transducer and activator of transcription 3): ISO PMID:23127549
- Mme (membrane metallo endopeptidase): ISO from ClinVar PMID:25741868
- Cd68 (CD68 antigen): ISO from CTD PMID:19732956
- Nos2 (nitric oxide synthase 2, inducible): ISO from CTD PMID:20953189
- Bmp4 (bone morphogenetic protein 4): ISO from CTD PMID:20008919
- Nr4a2 (nuclear receptor subfamily 4, group A, member 2): ISO from CTD PMID:19732956
- Runx2 (runt related transcription factor 2): ISO from CTD PMID:20008919
- Mefv (Mediterranean fever): ISO from CTD PMID:17408446
- Mmp1a (matrix metallopeptidase 1a (interstitial collagenase)): ISO PMID:9972954
- Fbxl19 (F-box and leucine-rich repeat protein 19): ISO from CTD PMID:20953189
- Mmp3 (matrix metallopeptidase 3): ISO PMID:11796404
- Il12b (interleukin 12b): ISO from CTD PMID:20953186
- Ptpn22 (protein tyrosine phosphatase, non-receptor type 22 (lymphoid)): ISO PMID:21410964
- Pecam1 (platelet/endothelial cell adhesion molecule 1): ISO PMID:22751595
- Stat4 (signal transducer and activator of transcription 4): ISO PMID:22328738
- Il13 (interleukin 13): susceptibility, ISO PMID:19554022; ISO PMID:21349879
- Mmp1b (matrix metallopeptidase 1b (interstitial collagenase)): ISO PMID:9972954
- Irak1 (interleukin-1 receptor-associated kinase 1): susceptibility, ISO PMID:20500689

Shown not to apply (2):
- Stat3 : no association, ISO PMID:23127549
- Ptpn22 : no association, ISO PMID:15934099
